snRNA pseudouridine synthesis
Gallus gallus, Gene Ontology annotations

The intramolecular conversion of uridine to pseudouridine in an snRNA molecule.

Identifier: GO:0031120
Parent terms: is a pseudouridine synthesis; is a snRNA modification
Aspect: biological process
Evidence codes: IBA biological aspect of ancestor; IEA electronic annotation

Genes annotated directly (3):
- A0A8V0Y1R2: involved in, IEA
- DKC1 (dyskerin pseudouridine synthase 1): involved in, IBA
- NHP2 (NHP2 ribonucleoprotein): involved in, IEA
